hemoglobinuria
Homo sapiens, Harmonizome dataset GeneRIF Biological Term Annotations

Set type: biological term
Association: gene-biological term associations from literature-supported statements describing functions of genes
Measurement: association by literature curation

Genes (16):
- C3 (complement C3)
- CD1D (CD1d molecule)
- CD55 (CD55 molecule (Cromer blood group))
- CD59 (CD59 molecule (CD59 blood group))
- CR1 (complement C3b/C4b receptor 1 (Knops blood group))
- EPOR (erythropoietin receptor)
- HMGA2 (high mobility group AT-hook 2)
- MPL (MPL proto-oncogene, thrombopoietin receptor)
- PIGA (phosphatidylinositol glycan anchor biosynthesis class A)
- PIGT (phosphatidylinositol glycan anchor biosynthesis class T)
- PLAU (plasminogen activator, urokinase)
- PRNP (prion protein (Kanno blood group))
- STAT5A (signal transducer and activator of transcription 5A)
- STAT5B (signal transducer and activator of transcription 5B)
- TERC (telomerase RNA component)
- WT1 (WT1 transcription factor)
